Organism: Homo sapiens
Source: miEAA, GO Annotations indirect mature

microRNAs (1):
- hsa-miR-183-5p

microRNA set: postsynaptic density organization (GO:0097106)
